GO term: anatomical structure formation involved in morphogenesis
Species: Xenopus tropicalis
Database: Gene Ontology annotations
Description: The developmental process pertaining to the initial formation of an anatomical structure from unspecified parts. This process begins with the specific processes that contribute to the appearance of the discrete structure and ends when the structural rudiment is recognizable. An anatomical structure is any biological entity that occupies space and is distinguished from its surroundings. Anatomical structures can be macroscopic such as a carpel, or microscopic such as an acrosome.
Identifier: GO:0048646
Synonyms: formation of an anatomical structure involved in morphogenesis
Parent terms: is a developmental process; part of anatomical structure morphogenesis
Child terms with annotated genes: angiogenesis (57); formation of primary germ layer (29); somitogenesis (11); lymphangiogenesis (3); heart valve formation (2); cardiac chamber formation (1); retina layer formation (4); cellular component assembly involved in morphogenesis (35); notochord formation (1); neural crest formation (17); prechordal plate formation (1); central nervous system formation (2); cerebellar Purkinje cell layer formation (1); cerebellar cortex formation (1); platelet formation (2); otolith formation (2); tube formation (16); Spemann organizer formation (4); ectodermal placode formation (3); embryonic camera-type eye formation (1); kidney rudiment formation (1); renal vesicle formation (1); amelogenesis (6)
Aspect: biological process
Evidence codes: IEA electronic annotation

Genes annotated directly: acts upstream of or within, IEA (8):
- dll3 (delta like canonical Notch ligand 3)
- efnb2 (ephrin B2)
- fat3 (FAT atypical cadherin 3)
- lrp6 (LDL receptor related protein 6)
- notch3 (notch 3)
- prox1 (prospero homeobox 1)
- tcap (titin-cap)
- zfpm1 (zinc finger protein, FOG family member 1)

Further genes annotated to more specific terms (183):
grhl2, slc39a12, snai1, agtpbp1, pax3, kif26b, tigd5, sia1, pdgfa, hpse, csrp3, ptprb, LOC100494742, ramp2, ackr3, foxb1, hey1, itga5, mybpc1, ventx1.2, vegfa, csrp1, aga, nkd1, srf,
sox8, itga2b, tnnt3, dusp4, tbx5, zic3, kdrl, dusp5, tek, nrp2, xirp1, pbx1, calhm4, vangl2, actn1, rasip1, nbeal2, gdf3, zic2, cxcr4, meis1, tmod3, dusp1, kbtbd8, reck,
tnnt1, tbxt, sptbn1, fhod3, sox18, irx1, pdcl3, pknox1, LOC100486174, hes4, otop1, foxa1, kdr, ripply3, sox7, XB5871033, adgra2, sdccag8, myl9, fam20a.2, mylk3, fgfr2, sox3, loxl2, pgm5,
col12a1, not, ctnnd1, rnf213, fam20c, sox17a, fuz, acvrl1, rnf213.2, LOC100486323, c1h12orf43, eomes, msgn1, padi2, prcp, ctr9, lmod2, plekhg5, vegfd, sox9, tbx4, cdk2ap2, nrap, olfm1, agfg1,
scg2, tbxt.2, angpt2, dvl2, zic5, mespb, rfx2, angpt1, itgav, ccbe1, tcf21, tenm4, reep6, ttn, hesx1, id3, mybpc3, rs1, LOC100486030, snai2, amotl1, pdgfrb, nrp1, apold1, tmod2,
lmod3, mesp2, pdgfb, myom2, neurl2, myom3, flii, csrp2, tbx18, foxa2, mmp20, tbx1, fam20a, amotl2, cemip2, LOC100485879, amot, nodal1, mpl, vegfb, esm1, snx25, tnnt2, krt8, acta1,
rdh13, foxc2, fzd6, amelx, insm1, zic4, mespa, fzd8, otop1.2, flt4, c1galt1, phactr4, epas1, myom1, nlk.2, tcf3, sox10, fzd7, nebl, foxd3, pnhd, cxcl12, e2f7, vasp, reep4,
foxa4, tbx6, ppp2r3a, XB5889096, mybph, pax7, e2f8, mybpc2
